# FAS (CD95) signaling pathway

Organism: Homo sapiens
Source: Harmonizome dataset PID Pathways
Set type: pathway
Association: protein-pathway associations from curated pathways
Measurement: association by literature curation

Genes (38):
- RFC1 (replication factor C subunit 1)
- EZR (ezrin)
- CASP10 (caspase 10)
- CASP8 (caspase 8)
- FAS (Fas cell surface death receptor)
- MAP2K6 (mitogen-activated protein kinase kinase 6)
- BIRC3 (baculoviral IAP repeat containing 3)
- MAPK8 (mitogen-activated protein kinase 8)
- MAP2K7 (mitogen-activated protein kinase kinase 7)
- SRC (SRC proto-oncogene, non-receptor tyrosine kinase)
- BID (BH3 interacting domain death agonist)
- SYK (spleen associated tyrosine kinase)
- MAP3K1 (mitogen-activated protein kinase kinase kinase 1)
- MAPK11 (mitogen-activated protein kinase 11)
- MAPK14 (mitogen-activated protein kinase 14)
- CHUK (component of inhibitor of nuclear factor kappa B kinase complex)
- PIK3R2 (phosphoinositide-3-kinase regulatory subunit 2)
- PDPK1 (3-phosphoinositide dependent protein kinase 1)
- FASLG (Fas ligand)
- FADD (Fas associated via death domain)
- AKT1 (AKT serine/threonine kinase 1)
- PIK3R3 (phosphoinositide-3-kinase regulatory subunit 3)
- PIK3CA (phosphatidylinositol-4,5-bisphosphate 3-kinase catalytic subunit alpha)
- IKBKG (inhibitor of nuclear factor kappa B kinase regulatory subunit gamma)
- RIPK1 (receptor interacting serine/threonine kinase 1)
- PIK3R1 (phosphoinositide-3-kinase regulatory subunit 1)
- CASP3 (caspase 3)
- BTK (Bruton tyrosine kinase)
- MAPK9 (mitogen-activated protein kinase 9)
- CFLAR (CASP8 and FADD like apoptosis regulator)
- IKBKB (inhibitor of nuclear factor kappa B kinase subunit beta)
- MAPK10 (mitogen-activated protein kinase 10)
- SMPD1 (sphingomyelin phosphodiesterase 1)
- BIRC2 (baculoviral IAP repeat containing 2)
- PIK3CB (phosphatidylinositol-4,5-bisphosphate 3-kinase catalytic subunit beta)
- PIK3CD (phosphatidylinositol-4,5-bisphosphate 3-kinase catalytic subunit delta)
- CLTC (clathrin heavy chain)
- FAIM2 (Fas apoptotic inhibitory molecule 2)

Link: http://public.ndexbio.org/#/network/79cc9c14-6192-11e5-8ac5-06603eb7f303
